Organism: Homo sapiens
Source: Human Phenotype Ontology gene annotations

Genes with this phenotype in their diseases (2):
- XPNPEP2 (X-prolyl aminopeptidase 2): Renin-angiotensin-aldosterone system-blocker-induced angioedema (ORPHA:100057, frequent)
- SERPING1 (serpin family G member 1): Hereditary angioedema type 1 (ORPHA:100050, very frequent)

Phenotype: Tongue edema
An abnormal accumulation of fluid and swelling in the tongue.
Identifier: HP:0040315
Synonyms: Tongue oedema
Parent terms: is a Abnormality of the tongue; is a Edema
